Organism: Sus scrofa
Source: Gene Ontology annotations (part 1 of 2)
Aspect: cellular component
Further genes annotated only to more specific terms: 3251
Evidence codes: EXP inferred from experiment; IBA biological aspect of ancestor; IDA direct assay; IEA electronic annotation; ISS sequence or structural similarity; NAS non-traceable author statement; TAS traceable author statement

Genes annotated directly (17):
- JAG1 (jagged canonical Notch ligand 1): colocalizes with, IEA | located in, IEA
- IFNGR1 (interferon gamma receptor 1): is active in, IEA | located in, IEA
- GNA11 (G protein subunit alpha 11): located in, ISS (part of retina; part of pineal body)
- CD46 (CD46 molecule): located in, IDA PMID:9029106; IEA
- NUP153 (nucleoporin 153): part of, IEA
- GNAQ (G protein subunit alpha q): located in, ISS (part of retina; part of pineal body)
- TMEM86B (transmembrane protein 86B): is active in, IBA | located in, IEA; ISS
- PLN (phospholamban): is active in, IBA | located in, IEA; ISS
- WIPI2 (WD repeat domain, phosphoinositide interacting 2): colocalizes with, IEA
- P82126: located in, EXP PMID:9538211; IEA
- PLPP1 (phospholipid phosphatase 1): located in, IDA PMID:1334090
- PTAFR (platelet activating factor receptor): located in, NAS PMID:11916258; IEA
- TGFBR3 (transforming growth factor beta receptor 3): located in, TAS PMID:1333192; IEA; ISS PMID:1333192
- CLU (clusterin): colocalizes with, IEA
- PI4K2A (phosphatidylinositol 4-kinase type 2 alpha): is active in, IEA | located in, IEA
- PIK3R5 (phosphoinositide-3-kinase regulatory subunit 5): located in, IDA PMID:12507995
- ETFDH (electron transfer flavoprotein dehydrogenase): located in, IDA PMID:17050691

Genes annotated directly: located in, IEA (4866):
SLC6A15, SLC35F1, SELE, SLC39A6, GNAO1, GABRB1, SPRED1, HTR1F, A0A8W4FJE4, SLC16A5, DMTN, B4GALT7, SLC25A12, B3GNT4, EVA1A, GRM7, GRIN3B, CAPNS1, A0A287BSW9, F1RMK1, LOC100519366, SLC12A8, MAPK8IP1, LOC100515706, ADAM19,
F1RHT6, CD44, TMEM196, RGS17, CERK, A0A5G2QA15, MS4A14, SLC9A7, ATP5ME, LOC106504857, FLOT1, DLL1, TNFSF15, SLC25A46, ALOX5AP, CERS5, TMEM258, LOC100515886, BLCAP, UBQLN2, CCR1, PRTG, ITGA7, A0A287AXI3, SLA-3,
TMC1, LOC106504908, RAB11A, CDHR1, MAN1A1, LOC110258551, TRPM7, OR6V1, LOC100736743, RAPGEF3, ADGRL1, LOC100516851, A0A287BMJ3, NPFFR2, SLA-DMB, LOC100515394, FXYD3, SLC7A9, CHRM3, LOC100152475, LOC100157547, GPR183, ASPH, GPRC5D, SLC16A14,
A0A287BI54, PCDH12, LOC110260680, OR51F1, YAP1, CLSTN2, LOC100519378, PRRT2, LOC110259087, TTYH1, S1PR5, LOC100518479, PAM, HTR1E, TMEM230, TSPAN12, CD28, TRHR, ATP6V0E2, JPH4, A0A8W4FHK9, NAT8, LOC100520723, DOCK1, A0A287A6M4,
CNTNAP5, GPR171, PCDH19, SPPL2A, LOC100514032, SLC9A4, LOC100516252, TMUB1, UMOD, PLXDC2, A0A4X1VAU5, LOC110258263, PKHD1L1, IL1R2, A0A5G2QUY4, LOC100518829, LOC100525859, GGA3, P2RX6, LOC100738425, CLCN5, A0A287A6W1, VASN, FOXO3, ADAM9,
FAM174B, LOC100515649, SLC5A6, FGFR1, A0A8W4FEE8, TBXA2R, LOC100737061, PPP1R14C, KCNJ10, A0A287AS82, NMBR, SLC6A6, KCNE5, LOC100522746, LOC100524192, A0A287AN64, LOC110256445, A0A8W4F8F2, FRS3, TCTA, RAB29, EXOC3, A0A8W4FHK1, P2RY11, LOC100154723,
F1RHQ5, MYADML2, CD58, F1RIK6, LOC110258185, GPHRA, CLTC, F1RJ99, LOC100523049, SLC25A41, LOC110258043, LOC100523232, SLC35E3, CLN5, LOC110258293, PKD1, LOC100521984, LOC110258867, DPY19L3, LOC100525618, A0A8W4FFD4, LOC110256081, GABRE, OR8B12, A0A8W4FKB0,
TSPAN1, TSPAN3, LOC100620090, A0A286ZZH3, LOC100155579, ABCD1, SLC8A1, LOC110258386, PDGFA, IFITM1, FUT4, CD93, ADGRF5, LOC100739563, PERP, A0A8W4FCL7, A0A286ZSZ8, A0A8W4FB77, GALR1, CD38, TMTC3, MFSD2A, LOC100157349, LOC110258877, INSR,
PLEKHB1, FAT4, ART1, SMIM8, GLP2R, CDH2, CEPT1, GPR101, LOC110258402, LOC110258963, KIRREL1, RAP1B, CIB4, A0A8W4FGI6, CYB561A3, RAMP2, SLCO4C1, FNDC3B, MFN2, A0A8W4FKW4, ZDHHC22, TNFSF9, HAVCR2, A0A287AGY4, B3GNT8,
LOC110258939, F1RUQ4, GCNT4, PPP1R1B, LOC110259866, A0A8W4FD95, A0A5G2QEC2, A0A8W4FDL6, LOC110257984, F1S930, EGF, LOC110259596, LOC100516283, LOC106508617, MS4A15, GCNT3, SVIP, RTP1, ARFRP1, STX19, ADAM21, LOC102164585, DNAJC4, TMEM144, ENTREP1,
A0A287AH48, LOC100623819, A0A287BTB6, A0A287B1X0, ABCD3, B3GALNT1, SLC25A45, HTR3B, STXBP1, LOC110259628, ANKH, F1RMG9, FZD8, SLC24A4, A0A8W4FAY5, CCR7, A0A5G2QJT4, A0A8W4FHH0, KCNA2, HCRTR1, CSF1R, LOC100157953, INPP5D, LOC396788, PTPRU,
F1S803, A0A287B3R1, SLC22A14, MPIG6B, MADCAM1, SLC2A7, DRD1, LOC100514318, SLC22A13, TNFRSF19, LPAR1, RC3H2, ADGRA3, SLC25A35, AMN, A0A287AG14, LOC110258929, SLITRK4, GXYLT1, TM2D3, SLC29A2, A0A5G2Q6Z5, SPATA31F3, ABI2, LOC110258113,
MRC2, ITGB4, LOC100156611, B3GALNT2, CLMN, LOC100525529, TNFSF13B, LOC100627324, A0A287BQP6, NAPG, SLC51A, LOC110259095, LOC110255200, SLC23A1, LOC100153496, OR13C3, ABCA14, CLCA1, LOC110258181, ADCYAP1R1, DOC2G, SLC19A1, LOC110259744, CDH6, LOC110259549,
LAMA1, NPY1R, SLC39A10, SYT11, SLC40A1, LOC100512174, GPR61, MS4A10, TNFSF8, LOC110259595, SYNE2, A0A8W4FDL4, SYP, P2RY1, IZUMO1, LOC100625635, SGPP1, A0A287AMB6, LRRC1, DENND5A, SDC4, A0A287BEC4, JAK2, LOC100622479, A0A5G2QVR4,
KEL, LOC110258736, A0A287AHE2, A0A8W4FBJ0, PROM2, CALCRL, IL1R1, MAN1A2, LOC100623744, HIGD1A, MC1R, ADAM30, F1RIL2, LOC110258631, SCARF2, TMEM266, OCLN, A0A287BRB3, CYYR1, CHRNA2, FZD7, NOTCH3, RXFP4, TNK1, LOC110258401,
CHST8, LOC110259020, SFXN2, CACNG1, MS4A2, A0A8W4FFJ5, LOC110260678, LOC110260576, S1PR3, LOC100737179, ABCA5, KCNJ8, LOC100152570, LOC110261493, UNC5A, SIGLEC10, LRRC8C, ROBO4, PIGW, CHRM5, SLC7A3, A0A8W4FNU2, FER1L5, A0A5G2RAS4, A0A8W4FNC8,
STMN2, LOC100517239, LOC100154752, LOC100628183, HEXA, LOC100511858, LOC100153359, SLC29A1, A0A8W4FN72, A0A5G2R6L0, A0A5G2QSX8, RALB, LOC110255196, CTDNEP1, ADIPOR1, CCR5, LOC100514628, TMEFF2, GAL3ST4, VSIG2, A0A8W4FPH2, RIPK4, F1RHR1, SLC25A5, CACHD1,
TRDN, SLC25A20, SLC38A1, LOC110255244, CHRNA6, ZDHHC3, RAB32, OR1B1, A0A8W4FPG3, PCDHB1, SEC11A, RPRML, LOC100516720, TMPRSS2, TMEM97, LOC110258855, A0A8W4FK06, A0A8D0Y6C8, SLC46A2, A0A287ASE5, GPR65, AQP4, CLCN2, LPAR6, LOC100627493,
UNC93A, LEPR, LTBR, SLC25A51, CLDN9, A0A287ABP2, HCRTR2, CLIC6, LOC100736623, A0A5G2QW81, VANGL1, SLC30A6, FAM241A, GAA, GPM6A, VEGFB, A0A8W4F9D7, GRM1, SLC1A4, S1PR2, GAL3ST3, STX1A, KCNMB1, GBF1, UPK1B,
MANSC4, RNF122, GPRC5B, SLITRK5, PLPPR2, TMEM17, A0A8D0Q330, LOC100517469, LOC110258289, GOSR1, SERINC3, GSG1L2, LRRC4, GNG14, NSG2, LOC110260850, A0A8W4FHC0, CDHR3, SLC39A13, LOC100523591, LOC100519942, COX6B1, SLC6A18, CLDN8, GPR37L1,
RHBDF1, EPHA10, CDKAL1, CDC42EP2, TACR3, LOC110256089, HTR2B, A0A287B605, AQP11, ISG12(A), LOC100516628, ABCA2, LOC110258685, OR6T1, A0A287AZF6, MPZL2, OR13H1, LOC100523167, A0A8W4FH19, A0A8W4F6S5, SLC5A9, TIMM50, PALM, TMCO1, GRID2,
OR2B6, MPP2, TRPM1, LOC100623013, HMGCLL1, RHCE, SCN1A, SLC32A1, A0A8D0T876, LOC100517934, A0A8W4FFX2, SEMA5B, SLC19A2, OR6M1, PILRA, KCNE1, CREB3L1, LOC110260574, ANTXR2, LOC110256971, MSR1, SLC35E2, OR5D18, SLC26A4, A0A5G2QVA1,
SLCO2B1, F1RQ95, SLC25A11, PLET1, SLC44A1, SLC15A3, MUSK, AKAP6, ACE2, SLC28A3, AP2A2, A0A287ARS8, MS4A7, NLGN1, KCNT1, ITGAV, IL5RA, ITGA2, LPCAT4, ATP13A2, LOC100158192, LOC100523534, LOC110258900, EBPL, A0A287BFN8,
A0A8W4FG07, LOC100511363, CLIC5, SEL1L3, SLC25A38, LTB4R, TMEM41A, PTCH2, A0A287AMQ5, NPBWR2, SYT7, RAB38, TNFSF12, F1S3Q1, SEMA5A, LOC110260844, CHRNA9, CD2, HPSE2, A0A287ANY8, EMP3, GPR83, A0A286ZYK7, LOC100513516, LOC100514252,
LOC100511804, POFUT4, A0A8W4F931, PIK3C2G, CALHM4, TMPRSS11A, TMED2, SEC63, GPR152, LOC100623293, SLC39A9, A0A8W4FH84, TRPV2, RFNG, LOC110256356, LOC100524147, RIC3, LOC100628233, EXT2, PTPRD, SIRT3, CD6, LOC100155088, KCNJ9, GPR151,
LOC110260682, SLC10A4, LOC100627093, LOC100737467, SLC5A8, MTCL2, TSPAN7, LOC100512544, TMEM248, OR51B5, DSG4, TMEM234, LOC100154724, LOC110258759, SLC30A10, OR2AT4, F1RJ96, GCGR, FZD1, PALM2AKAP2, A0A287AZW5, A0A8W4FQR9, ATP1B1, LOC100520398, KCNMB3,
A0A287BHZ4, A0A287B1H3, NDUFA12, CALHM3, TMEM165, LOC100626428, A0A5G2Q9W0, LOC110258234, ATP1A4, HRH2, SLC5A7, TMEM161B, A0A8W4FJU9, TELO2, PCDH10, ORMDL1, LOC100156142, CACNA2D2, GGT1, CD200, ENTREP3, SLC5A10, A0A5G2RBJ3, TMEM200A, ABCB5,
A0A8W4F8N2, GNRHR2, CLCN6, GLUL, SLA-DQA, LOC110255256, PXMP2, LOC100156762, TAAR2, ALG2, SLC25A31, A0A287A0L4, OR10G6, OR2K2, GRM8, TMBIM4, LOC100155398, I3LB98, MFGE8, OPN1SW, FREM1, CLECL1, ROS1, MYO9A, SDC2,
SMCO2, HCN1, A0A8W4FK94, EFNB1, SLC2A11, CHIC2, SPRN, RAB30, SLC9D1, LOC100157512, GBGT1, LOC110258217, P15983, OR51E2, MAL, KCNN4, ATP10D, GPR139, MBTPS2, P2RY14, PALMD, LOXL2, RYR2, LOC110259042, RAB3A,
LOC110258996, A0A8W4FE23, ALOX15B, TMEM163, TMED10, KCNAB1, ICAM5, LPAR3, LOC100516178, KSR2, SLC4A4, LOC100620388, RNF141, LOC110258632, OR2T6, A0A287BAI0, LOC100523289, GPR35, TMEM131L, LOC110258220, LOC100525562, MKS1, A0A287B143, SVOPL, KCNE4,
LOC100622090, LOC100512761, PLP1, TENM2, TCTN1, A0A287AE00, LOC100523829, LOC110258155, TSHR, LAMP5, LOC110259077, A0A5G2QLJ7, TSNARE1, TM4SF19, SYPL2, MARVELD2, OR51F2, ATP6V1C1, NALCN, LOC102161660, LOC100157384, PSEN2, JAG2, LOC100152536, APH1B,
SMCO4, LINGO2, TECRL, SH2B2, SLC41A1, A0A8D1EEQ4, LHCGR, LOC110255287, A0A5G2QWB9, LOC100518320, A0A287BA42, K7GRI9, CHRM4, LOC110258424, A0A8W4FE26, LOC100525329, LOC100511620, SLC5A1, MC4R, SLAMF9, LOC110258794, A0A8W4FHQ9, LOC100511184, CLEC2L, LOC106504912,
OR6Y1, ELOVL5, SEC62, ANO4, LOC100525275, SHISA8, BTN1A1, LOC100523887, P2RY8, ICAM4, VEGFC, HTR1B, LOC110259600, A0A8W4FEG9, LOC100513843, RTP3, LOC110258896, A0A5G2QMF6, SLCO6A1, SSC5D, SLC25A37, CDH16, CHADL, LOC100524494, SLC35D2,
TMPRSS4, GPR176, PTTG1IP, CDH15, ATXN2L, AP1G2, VAMP7, A0A287BLF6, TMEM192, LOC110259616, B3GALT1, A0A287AY67, CDC50A, A0A5G2QQF7, TM9SF2, BEST3, SLC2A13, SHISAL2A, FLT3LG, REEP4, LOC100157239, CNR2, A0A287B678, LOC100154821, LOC100518434,
SCN4B, MIMS2, A0A286ZXY0, LOC110258153, ZDHHC14, LOC110258297, A0A287AA36, OR9G4, A0A8W4FHM2, ZDHHC16, AQP1, LOC110256244, LYVE1, LOC100516817, JUP, SLC39A1, ST7L, TLR2, KCNMB4, A0A8W4FCP4, APLP2, F1RIM6, SYT3, PROKR1, PCNX2,
ERBB3, ADGRB2, LRRC3, FZD5, GPR119, SOAT2, A0A8W4FCB1, AQP7, LOC110259633, LOC100521802, LSM4, LOC110258770, NOX4, SLC16A6, ASGR1, SLC30A8, DNM1, LOC110259271, A0A8W4F873, IL13RA1, SHISAL1, LOC100521688, ITGAE, LOC110258380, GPR85,
CDH17, TESC, A0A286ZK60, CCR6, SNF8, SCN2B, MCU, SCAMP2, LOC100523171, SLC26A9, LOC100624276, LOC100516778, A0A287B713, ZDHHC18, LOC100515647, SLC6A4, LOC100514828, OR51S1, A0A286ZTG4, CDH11, CLN8, TLCD5, GNA12, LOC100513333, A0A4X1TFD6,
SPCS3, NALF1, BTNL9, ADGRF4, STX4, RPN1, LOC100523422, A0A8W4FMS1, OR6J1, A0A5G2R6H6, LOC110258878, CTSS, SLC10A7, RHBDD2, STX11, LOC100155936, A0A287BN90, RNF19B, A0A287ARG9, LOC100514275, TTYH3, IGDCC3, CYB5B, L2HGDH, A0A287BC29,
KCNC2, BACE2, LOC110260846, LINGO3, RNF121, DOC2A, LOC100515602, LOC110258574, GOLM1, SLC22A15, LPCAT1, OR10AC1, A0A8W4FBP6, LRP11, SLC35H1, A0A287BTJ9, MS4A8, XYLT2, A0A8W4FLI7, OR51C1, LOC100622380, CALCR, TNFSF4, SLC12A2, LFNG,
CD68, CHRNA1, A0A8W4F8D4, WDR83OS, SFT2D2, A0A287B1P1, ZDHHC1, GABRG3, SLC35D3, CD40LG, LOC100154900, LOC100515562, CLDN1, CDH1, SIGLEC5, SLC2A9, SLC6A13, ZDHHC24, LOC110255904, ADGRA1, A0A287B4T4, OR7D2, TSPAN8, LOC100516985, LOC100524515,
A0A8W4F9H9, SREBF2, ELOVL2, FAIM2, OR3A2, LAMP1, LYSMD4, A0A287BHN8, ATP6V0D1, LOC110258236, LOC100524879, I3LAA8, A0A286ZR33, GBA2, SCN11A, TMEM218, PAQR3, LOC110255239, LOC100521773, LOC100514909, BNIP3L, A0A5G2RCQ8, EPHA1, LOC100523747, LOC100739708,
LOC100156300, COX1, EPHB3, KCNK10, GPR33, GDF1, ATP1B3, ENPP5, ACER1, LOC100513517, CYRIB, KCNK17, LRRC4C, MOSPD3, TMOD1, A0A8W4F7Y5, UQCRC1, A0A8W4FMP2, SLC27A4, SLC2A6, TMEM100, FZD6, BEGAIN, PLEKHA7, A0A5G2QMS7,
LOC100522178, LMTK1, SLC9A2, NOX5, NPY4R, HTR1A, OLF42-3, OR51E1, PSENEN, LOC100522242, PDCD1, SCN5A, LOC110258961, A0A8W4FGW5, TAAR3, IRAK1, A0A8W4F7U6, A0A287ATT1, LOC110255197, OR8K1, PARL, SSTR1, A0A287BA53, OPRM1, AQP10,
NAAA, MITD1, LOC110258750, PKD1L2, ZDHHC21, DSG1, OR10V1, A0A4X1THN6, TMEM129, MLNR, ADGRE3, SLC8A3, AMHR2, LOC110258148, RNF145, LOC110260849, LOC100736850, SLC39A12, XPR1, SRPRB, LOC100620277, LOC100152670, PRKCE, I3LSU6, TLCD3A,
OR11L1, DPY19L2, HRAS, EMC3, HPSE, A0A8W4FIT1, SORL1, SLC25A3, A0A287A0Y9, PALM3, LAX1, EDEM3, TMEM115, ADRB1, LOC110258231, FFAR2-L, LOC110255299, ASIC2, P2RX5, ANK1, F1RXJ3, A0A5G2R996, SEC11C, SLC7A2, LOC100156339,
ENO3, FNDC5, TSPAN10, UQCRH, LOC110258235, CLCN7, NCLN, FXYD2, OR4D10, TP53I11, LVRN, NRP2, SH2B1, GPR18, CD79B, LAMP3, LOC100622750, RNF182, LOC100152147, ANKRA2, KCNA5, OR5D14, GPR22, EPHA5, LOC110259081,
LOC110258434, F1S7L1, CIB1, F1SUP4, A0A8W4F6K1, LOC100519506, TBC1D13, LOC100518356, LOC100515742, A0A8W4FIN0, LMLN, LOC110258737, GABRG2, SREBF1, LOC110259076, COX7B2, TRAM1L1, LOC106506441, BTNL2, A0A287BL86, MYADM, A0A287BAK9, SIDT2, LOC110259901, LST1,
HM13, SLC9A8, TRPC1, STOML2, CACNA1S, GLRA2, CPE, LOC100516243, ABCC1, LOC100526175, F1RHS9, TSPAN13, LOC100517094, A0A287BJW6, MAP1LC3A, GPR141B, A0A5G2QV06, LOC102166402, ADCY7, LOC100523890, ORMDL3, LOC110259750, A0A5G2QCZ6, LOC110258257, SLC7A5,
LOC100518792, TRPC3, LOC100512888, LOC100512920, LOC110259005, ATP8B3, LOC100521430, DISP1, A0A287AJ12, A0A5G2QUC5, PANX3, GRIN1, LOC110255353, CD55, SLC39A7, SLC30A3, LOC110258521, MEAK7, AQP12, LOC110259085, LOC100158167, A0A8W4FKU8, LOC110258059, LOC110258131, A0A287A6R8,
DCBLD2, LMAN1L, SLC35F3, LOC100621264, LOC100737983, OR4K17, PET100, ATP13A5, SURF1, ATF6, CSF1, CNTNAP1, LOC100153216, CD164L2, LOC100515945, DLL4, APCDD1L, ARMC5, A0A287AJS7, ALG10, MANBAL, TRARG1, XCR1, SV2A, KDR,
A0A8W4FF15, I3L6Z4, B9D2, YIPF7, TMEM176A, LOC100517880, MRAS, A0A5G2R008, LOC100515049, LOC100626120, CDH3, RABAC1, EXTL2, TMIGD3, RXFP3, A0ACM8RBK2, A0A5G2QHJ2, RAMP1, SELL, A0A287BGE2, PRLHR, SYNE4, LOC100514951, A0A5G2R2A0, KCNQ5,
VWF, SLC1A6, LOC100737033, LGR5, LOC110259117, LOC110258114, LOC100155311, CRBN, LOC100524234, A0A8W4FKD4, TMEM263, NCF1, SLC5A2, LOC100514797, LOC100157808, TSPAN6, LOC110256969, LOC100623714, ITGA1, A0A8W4FBT3, GNG12, OR4D1, A0A5G2R3S4, PROM1, SLC25A42,
NAPA, DOC2B, ELOVL6, TBC1D20, SLC13A5, CHPT1, A0A8W4FMH4, CDH23, LOC110258772, RAB42, A0A287AGM4, TMEM255A, RHBDD3, CACNG6, TRPV4, ARHGAP15, CYP19A2, A0A286ZPL9, LOC100525239, OTOP1, B3GNT2, LYN, A0A287B199, TTC8, SLC25A24,
SLC26A6, CYP4X1, LOC110260677, I3LDL2, EPOR, OR5B21, LOC110258563, ZFYVE27, CERS3, A0A900QS94, GLRA1, CLRN3, A0A287A642, LOC100521825, A0A5G2RC32, SGCZ, ACKR3, K7GLM8, SGCE, ME3, OR2S2, PIK3R1, MALL, SLC4A10, OR51L1,
GPR141, HCK, DIRAS2, PPM1B, A0A287AAZ4, ABCD2, LOC100523969, A0A8D0XHF5, LOC110260679, LOC100514149, SLC4A5, ASAP2, LOC110259063, LOC100155678, EPHA4, ULBP1, LOC100523440, LOC100738790, HTR4, HCN4, LOC100737602, A0A8W4FPP1, IL36R, DSC2, AVPR1B,
ANTXR1, GLP1R, LOC100511243, A0A4X1W6Y4, LOC100627648, CHRM2, MARCKS, A0A8W4FM26, SLC38A12, CACNA1C, LOC100153366, CSF3R, CPOX, I3L8B4, A0A286ZJX4, SLC38A4, PODXL, A0A8W4FCA4, FIBP, LOC110259738, LOC100516990, GPR146, VLDLR, UNC5CL, POMT2,
TMCC3, KDELR2, GABRB2, TNFRSF1B, SPAST, A0A287AJK5, A0A8W4FI97, SSPN, FLT1, ICAM2, NOX1, LOC110258864, LOC100525471, RHBDD1, DHCR7, KCNH1, MFSD8, DSE, LOC110259446, OR10P1, PCMTD1, CLDN23, LOC106504436, CD3E, SLITRK6,
PANX2, LOC100518591, TMEM134, TMEM45A, LOC110259721, LOC110259268, A0A4X1SGZ6, LOC100155931, CLDN15, A0A8W4FFW6, MC3R, GULO, UBQLN1, FLT4, LOC110258612, LOC100516070, EXT1, SMIM18, LOC100623415, A0A8W4FL72, LOC110259070, KCNC4, MPL, I3L8A5, LOC110258254,
LOC110258255, LOC100524665, CD40, A0A8W4FD72, A0A286ZYV8, K7GT09, GRIA2, LOC110259124, ERBB2, LOC110258180, LOC100513612, SLC30A9, LOC100524388, TMEM184A, LOC110257045, STARD3NL, SLC60A1, TSPAN9, MEP1B, MTCL3, MS4A1, STX5, KISS1R, CD36, IGF2R,
SLC9A6, LOC106507518, A0A5G2RCY7, LOC110258932, LOC102165549, VEGFD, GALR2, LOC100626271, A0A5G2QZD2, SMIM22, OR2M4, CTXN3, CNGB3, ODR4, A0A8W4FIA3, LOC110256349, ACER2, A0A8W4FB36, CRNN, OR51I1, LOC110258483, A0A8W4FHS5, LOC110255251, MC5R, GRM4,
APBB3, LOC110256355, GDI2, HTR3A, NPFFR1, IFI6, SLITRK3, MFSD6, GPR87, LOC100152496, A0A8W4FN03, TMEM200C, LOC100738814, LOC100517900, LOC110255849, MARCHF5, A0A287B649, A0A287AF61, GRID1, COX3, LOC100620421, KCNK7, CA4, TRPM5, LAT,
F1RPI1, PIGQ, LOC100519082, CD300C, XKR7, P2RY13, OR5AP2, GRIA3, TLR6, A0A5G2QTR7, DCST1, B3GAT2, A0A287AK90, A0A8W4FN28, ACKR5, ADAM20, ICAM1, CXCL16, F1S7L5, A0A8W4FLL1, OR51M1, PLA2G4B, KREMEN1, LYNX1, INPP5A,
PDE6B, LOC100515430, SPHK2, A0A8D0PS95, TRPM3, LOC110259080, SLC61A1, LRP10, ZDHHC11, ANO8, ABCB10, OR51A7, A0A286ZWZ6, GPR34, GRIN2A, SLC7A13, DAPP1, A0A8W4FID3, HAS1, A0A8W4FNZ7, A0A5G2QVJ3, LOC100516591, GCNT7, A0A5G2QVF6, LOC100516783,
LOC100520168, SELENOK, A0A8W4FGW6, LOC100514822, KIDINS220, KCND1, DIRAS3, LOC100155213, F1S9M3, F1RIH4, CD276, SHISA2, P2RX2, KCNJ16, OSTC, LOC100517462, LOC100521089, ADRA2B, GOLGA5, MAP1LC3B, LOC110256238, DHRS3, F3, LOC110259048, FAXDC2,
SLC37A3, IL22RA2, F1S1Q4, CD300A, GNG4, PTPN4, CALY, SLC26A8, LRIG2, LMAN2, LOC100625375, CD63, A0A8W4F9N2, TIRAP, LOC100620490, DLC1, GPR173, FBXL2, A0A8W4F7H8, SNAP91, SLC12A1, MARK2, OGFRL1, SSTR3, CD84,
TSPAN5, FAM174A, A0A8W4FB94, STRN3, OR10J3, TMEM265, A0A287AYL3, LOC110260676, PTGES, HLA-DOB, ADRB2, OPN1LW, GRPR, FAM174C, TNFSF18, PHTF1, LOC100525599, EPS15L1, APPBP2, CNGA3, LOC100049687, SGCA, PCDH7, ASPHD2, A0A8W4FM54,
SPEM2, RETREG2, UQCRFS1, F1RJA0, SPTBN1, LOC110259732, TMEM65, MS4A5, CTXN2, LOC110259119, LMTK3, TACSTD2, TMEM87B, SLC26A10, PLCB3, LOC110258960, SLC25A23, A0A8W4FFN9, CNNM4, TRPM2, LOC110256239, LOC100155520, BOK, GFAP, UBAC2,
MYRFL, LOC100622735, SUSD6, A0A8W4FGP1, ELOVL4, A0A8W4FKJ2, LOC100521715, CACFD1, A0A287B1N5, SLC5A12, A0A287BSE5, KCNK6, C1QTNF5, LOC100511681, F1S950, SC5D, SLC2A1, GABRQ, DAB2IP, LOC100625111, CCNYL1, LOC100737921, LOC100156995, TSC2, A0A287ACC0,
REEP2, ND1, JAKMIP1, OSBP2, LOC110259755, CHRNA10, PROKR2, LOC100523800, SLC22A12, A0A4X1WB87, LOC100512706, HCN2, LOC110259162, HCST, A0A8W4FFS3, LOC100513311, LOC106508184, LOC146405255, SURF4, OR10AD1, ARSA, RIC1, KCNJ6, P2RY4, FUT1,
SLC6A19, IL18R1, OPN4, TMEM33, LOC110258870, C11orf87, TRPV5, LMAN1, PIGN, NDUFAF2, A0A0G3VP86, LOC110258501, SV2B, LOC100625390, GABBR1, ICAM3, I3LTQ3, ATP7A, ROMO1, ROM1, PNPLA3, LOC100524864, LOC100513271, PHLPP1, LOC100739498,
LOC110259068, LOC100154120, GAPVD1, ITM2A, LOC110258058, LOC100739746, SSR2, TMEM107, A0ABB5UQ16, FABP6, LOC100621857, A0A8W4FGB8, A0A287A1J4, EPHA3, VCAM1, TAS1R2, RTN1, LOC100518655, FAS, CLIC2, LOC110258730, LOC100522263, VAMP2, C16orf74, MARCO,
FKBP1B, ADGRA2, TMTC2, LOC110259714, LOC110258277, CLEC14A, SLC25A28, LRSAM1, A0A8W4FMT8, A0A8W4FP70, GLRA3, GNG8, CLCN3, TMED4, I3LHU0, A0A287BLA8, MFSD2B, TMEM267, TMEM244, SLC22A11, A0A5G2QSX0, A0A287BBU6, GDPD5, APMAP, ITPRIPL2,
SLC30A1, SLC36A3, DDR2, SLC39A8, ARF6, A0A287A8E2, LBR, CXCR5, PIK3AP1, A0A8W4FQE1, A0A8W4FBC5, TSC1, SLC24A1, ADAM33, ARHGAP1, ABHD12, ADGRE5, SLCO1A2, CD70, A0A5G2RFG8, NPEPPS, RAB8B, TMEM9, TMC2, SLC26A5,
A0A5G2RL63, F2R, BST1, ANK2, A0A8W4FCM9, F1RUS4, OR2V1, PCNX4, DCHS1, LOC102159834, LRRC19, CD200R1, LOC110258552, IFI35, TMEM8B, A0A287AAJ8, LOC100522729, SYT1, KCNJ13, KRTCAP2, GABRG1, SYT9, EMP2, LOC106505477, PKD2,
ABCC8, NFAM1, GABRD, A0A8W4FNI8, A0A286ZVF0, A0A8W4FG02, LOC110258869, LOC100156955, HTRA2, EPHA6, MAGI1, LOC100736663, F2RL3, CD3D, SLC6A9, ABCB6, SLC9A1, A0A8W4FR54, F1SLL7, KCNQ2, ADORA1, BCL2L1, ENTPD2, SSR4, CWH43,
CASR, LOC110258725, TLCD3B, GABRA6, ITGA10, PEX5L, ITGA8, LY75, ADGRD2, ITGAD, ACVRL1, SLC25A43, DNAJC25, A0A8W4FIB9, TLR10, LOC100622893, NRG1, A0A8W4FP57, OR52W1, SLC6A3, LOC100156866, KCNJ11, SLC35A5, CHRND, LOC100154422,
OR5C1, F1SCJ9, PHLPP2, I3L9Z9, LOC100737744, HVCN1, LOC110259115, RIPOR1, PLPPR3, LOC110258167, A0A8W4FHF4, SLC35A2, RYK, LOC100512033, ATP8A1, ADTRP, LOC100522977, STK26, FXYD4, MCTP1, LOC100518052, MCHR2, PPP1R15A, LOC110258626, SELP,
CLDN14, JPH3, NPC1, A0A8W4FPD2, SLC25A10, TRPV3, ASIC5, CDS2, A0A5G2R1D2, DSG3, ASTN2, ADGRB3, KCNE3, OPN5, REEP3, A0A287ASE7, EBP, GIPC1, KIAA2013, MPZL3, A0A8W4FQA0, RALA, A0A5G2R729, LOC100154537, ATP2B1,
OPRL1, RGS9, EFNA1, ABCB11, SCAMP4, A0A287AL06, HTR7, GPR19, CMKLR1, MGAT5, LOC110259650, EGFL6, A0A5G2R6C2, CERS2, A0A287A846, PPM1A, LOC100154552, IRAG1, CPLX3, LOC100513947, ATP8B1, LOC100517545, TAS1R1, POMT1, MDH2,
LOC100621552, CDH10, LOC100736569, KCNJ12, A0A8W4FGV7, I3LQF2, CD200R1L, EDEM2, SLC13A4, LOC100523420, NETO2, SLC25A47, A0A4X1TJD4, LOC110258918, SLC26A7, RDH10, SLC25A22, LOC100524490, A0A5G2QIQ2, SLC10A6, LRRC3B, A0A8W4FJH7, ABCG1, SIRPA, A0A287A3M1,
CLDND1, LOC110258546, LOC110258581, KCNMB2, LOC100523664, PIGP, A0A5G2R1Z1, A0A5G2QCI1, KCNK12, A0A8W4F957, LPAR4, A0A286ZL50, LOC110259611, A0A287AB46, GNAZ, LOC110258777, I3LHD8, AGTRAP, A0A5G2QL22, LOC100523609, CRTAM, TOMM40, A0A8W4F924, B9D1, ARL6,
DNAJA4, TAS1R3, A0A287AA05, SLC22A1, SLC16A4, LOC110258271, CCR10, GALR3, LMTK2, NOTCH4, SLC36A4, B3GALT4, NCSTN, A0A287B9M0, NPY2R, GPR161, A0A287A9T1, VCL, IL27RA, SPRED3, BAG6, SLA-DRB1, ATP2B3, LOC110259578, SLC41A3,
LOC100739499, SAMD8, TMPRSS11B, NTSR2, MPZL1, XKRX, C5AR2, SLA-7, SIGIRR, LOC100515618, LOC100524142, BAIAP2, ST7, LOC100515209, LOC110258243, CCRL2, ROBO3, LGALS3BP, CD82, B3GAT1, A0A8W4FH12, UBXN6, A0A8W4F9L1, UPK1A, IRGC,
CACNG4, PON2, TMTC1, GIPR, OR56A1, A0A8W4FKF5, RIT1, LOC100625564, NMI, OR52R1, PTGDR, CACNA2D4, A0A8W4FB99, BEST2, CALHM5, ATP9A, PIEZO2, LOC110258743, ITPR2, LOC110258959, A0A5G2QB27, RGP1, LOC396795, LOC100154757, A0A4X1VNZ4,
LOC100738322, FLT3, STOM, TPCN1, PAQR5, OR13A1, PRLR, A0A287AUC4, SLC8A2, SIGMAR1, SYNGR3, DGKG, A0A8W4F7E2, LOC100626191, YRDC, STON2, APLP1, GRIA4, TNFRSF4, GPR150, SH3GL2, A0A5G2QRR3, PDE6A, CDS1, SLC29A4,
PCDHGA4, ATP7B, P15981, IGF1R, PTDSS2, PPM1G, PTCH1, TSPAN15, GYPA, LOC102161330, ANO3, COX7B, LOC110257099, TMED3, A0A5G2R918, ATP10A, CLMP, GPR52, A0A287AD94, TNFSF11, LOC100519859, A0A287AX26, SLC6A1, KCNH6, A0A8W4FEH0,
ABCC9, TF, TRPC5, SMO, LOC100157018, ELOVL3, VSIR, RUSF1, CHST10, LOC100524011, LOC100516454, SCN7A, OR51V1, LOC110258345, TMED1, EPCAM, UQCRB, CHST9, LOC100623704, CALR, LOC100524140, OR5K4, TRHDE, CD247, OR1I1,
TLCD1, F1RMS1, A0A287AJR1, CAPZB, MEGF9, LOC100627089, LOC110256875, LOC100738387, RTN4, LOC110259017, OSBP, DNM3, SRD5A2, CSF2RB, SLC66A3, A0A8W4FPW2, LOC100152197, AGTR1, LOC110259010, RNF149, ABCC13, LOC100513907, ROR1, GRINA, A0A8W4FHP1,
TMEM161A, SEC22B, LOC110259557, LIN7A, OR10T2, DPEP3, ADGRE4, GPR45, LOC100524318, CDH18, LOC100512715, ABHD16A, LOC110259258, EMC6, LOC100513086, STX17, BFAR, LOC110258511, SLC29A3, GPR63, TM2D2, RNF128, LOC100736692, GHSR, CH25H,
VPS35, A0A287A4N3, TEX28, A0A8W4FDV9, F2RL2, A0A8W4F8I5, SLC16A8, SLC14A2, LOC100517754, LOC100154118, ADGRE1, SLC22A17, NTRK2, LOC102161780, F1RTF7, PEDS1, MFNG, RNF217, ADAM3A, MET, ITGAM, EBAG9, A0A5G2R224, OR10D1S, PCDH18,
DPEP2, LOC100622127, CYC1, CLEC7A, COX18, STX16, SDHA, LOC110258994, LOC110261379, KCNN3, GABRA1, TMEM37, A0A8W4FIQ4, KLRD1, LOC110259743, SCART1, KCNC1, LOC110259272, COX10, LOC100526160, SYT13, FFAR4, CD53, LRRC24, IL12B,
SLCO1B2, LY9, C5AR1, OR1D5, RIMS4, ATP6AP1L, CD3G, FZD3, SNX33, ADCY9, NDFIP2, LOC110258609, FIBCD1, LOC100525053, GAL3ST1, A0A8W4FI16, LOC100525147, RHBDF2, EPHB6, NTSR1, TLCD4, FAM151A, ZDHHC20, RASGRP4, SLC36A2,
CLDN17, OR10Q1, SYNGR1, LOC106507512, LTB4R2, KCNK4, GABRR1, LOC100152666, SLC1A2, LOC100158165, SLC25A14, SLC71A2, PLPP3, A0A4X1W843, DLK2, PPM1L, LOC100512466, LOC100512156, MMGT1, MC2R, NLGN3, A0A8W4FMR6, DPY19L4, LOC100158163, A0A5G2QV13,
GP1BB, FFAR2, TMEM145, AGPAT1, POFUT1, SLC12A3, MYH7B, A0A8W4FEQ0, LOC110258146, LTA, LOC100620627, KCNC3, ARFGEF3, LOC100623804, CACNG8, A0A8D0J005, SLC20A1, LOC100522627, ROBO2, LOC100523426, NHERF4, A0A5G2QJM8, EMC4, LOC100515551, LOC100525729,
CYB561, HTR2A, A0A8W4FNH7, CHST14, PIRT, SCARB1, ABTB3, TSPAN4, LOC110258872, A0A287ADM5, ADGRD1, SYT6, A0A8W4FC77, HPN, SLA-8, MTNR1B, GJA1, A0A8W4FM52, LOC100620717, SLC24A5, POPDC2, CD81, A0A5G2RIH3, FXYD5, FCAMR,
ABHD1, SLC35D4, SGCD, NPR1, F1S342, LOC100626599, LOC100514941, A0A8W4FIP5, ATAD1, OXTR, GRIK5, SCN8A, UNC5D, A0A8W4FAJ0, GPM6B, SH3GLB1, CLDN19, LAPTM4A, A0A287AQB5, LOC110258717, CNR1, ADGRL3, SSTR5, A0A286ZRB6, LOC110258269,
ATP13A3, POFUT3, FAM171B, ATP6V0A4, SLC16A3, LOC110255252, LRP5, FA2H, OR10AA1E, HACD1, COX15, KLRB1, SMIM24, SLC15A2, EVA1C, MALRD1, LOC100625810, RHCG, TM7SF3, CAPZA3, OGFOD3, APH1A, LOC100520547, TRPV1, S1PR1,
LOC100155553, VTI1B, LOC110261298, FAM241B, CRELD1, LOC110259748, A0A287ARP2, CMTM8, CNGA2, ABCG2A, TMC6, SCNN1D, CMTM3, MS4A13, LOC100512210, TIMD4, BEST1, VAMP4, A0A8W4FFR1, A0A8W4FD42, KRTCAP3, UGT2B31, SLC30A5, NPC1L1, BRS3,
OR8K5, LIFR, GPR20, OR10D1, SLITRK2, ATP12A, PLXNA1, SLC34A1, A0A287BKM0, ESAM, ABCA16, EPHA2, ATP11A, SLC9B1, LOC106504368, IL4R, SLC4A9, JTB, A0A8W4FAX9, EPHA7, FZD9, ASPRV1, KCNK16, POPDC3, LOC110258512,
SLC15A1, MFN1, F1RV02, CCR3, A0A286ZTP2, LOC100513718, LOC100155738, LOC100738769, HTR3C, OR2Z1, OR13C4, A0A8W4FJ98, MOGAT1, NTRK3, LOC100737121, GPR15, NDUFS8, REEP1, SPPL3, CCR9, OR4K13, LOC100516963, ANO6, SMIM15, LOC100512519,
SLC1A7, A0A287BPT6, SLC71A1, LOC102165807, A0A8W4FH61, VAMP5, CHRNB2, LOC100737882, TMCC1, LOC100157751, NNT, SLC25A48, LOC100157439, SLC34A2, LOC100153719, FCER1G, A0A8W4F942, NPSR1, DNAJC5G, OR6S1, UGT1A6, SPRY3, LOC110257997, CACNA1D, OR52H1,
STEAP4, A0A8W4FCS3, B3GNT3, A0A4X1TCW8, NUS1, LOC110258643, CD7, LOC100518860, LOC100739528, F1S7L2, LOC100521207, LOC100155397, ANO9, SLCO3A1, PDGFRB, LOC110258128, TMBIM1, ERG28, LOC100513523, LOC100153360, ITPR3, PLEKHA4, ALOX12, GAL3ST2, GPR39,
SLC6A12, TAP1, PCDH15, SLC37A2, IL12RB1, GNG3, OPRD1, NECAP1, QRFPR, DSEL, SLA-DOA, NRAS, A0A287BDN8, HCAR1, A0A8W4F954, F1S7B5, GRAMD1A, TMUB2, IMMP1L, TM9SF1, TMEM47, GHR, ANO10, MCUB, B3GNT9,
LOC110259120, F1RJL7, ADGRG3, A0A5G2Q838, A0A5G2QT36, LOC100524855, CACNA1F, TMEM175, SLC22A4, TMEM198B, A0A8W4F978, I3LPP0, TMEM41B, SORD, SCAMP3, A0A287BG96, KCNK1, A0A8W4FJM5, HCN3, LOC100621756, GRM3, NINJ1, AQP8, CHODL, PRKD2,
F1RNH5, CACNG3, VEGFA, LOC100626247, TAPBP, SEC61G, RAB40B, CTLA4, LOC106509347, LOC100156119, LOC106505329, ATP5F1B, LOC100625789, HACD4, UNC13B, TMED7, TMEM9B, ACVR1B, LOC100524576, NDRG4, SLC31A2, SYT4, LOC110259584, HTR2C, GPR68

GO term: membrane
A lipid bilayer along with all the proteins and protein complexes embedded in it and attached to it.
Identifier: GO:0016020
Parent terms: is a cellular anatomical structure
Child terms with annotated genes: annulate lamellae (4); plasma membrane (5586); clathrin-coated pit (57); outer membrane (189); extrinsic component of membrane (111); organelle membrane (2715); phagophore assembly site membrane (17); nuclear outer membrane-endoplasmic reticulum membrane network (922); coated membrane (81); side of membrane (483); plasma membrane region (945); membrane protein complex (1066); membrane microdomain (192)
